Organism: Rattus norvegicus
Source: Gene Ontology annotations
Aspect: biological process
Evidence codes: IEP expression pattern

Genes annotated directly (2):
- Grin2a (glutamate ionotropic receptor NMDA type subunit 2A): involved in, IEP PMID:20084674
- Adss2 (adenylosuccinate synthase 2): involved in, IEP PMID:6838904

Further genes annotated to more specific terms (8):
Asl, Ass1, Cps1, Gria1, Kcnc2, Kcnq3, Slc18a2, Slc1a1

GO term: response to ammonium ion
Any process that results in a change in state or activity of a cell or an organism (in terms of movement, secretion, enzyme production, gene expression, etc.) as a result of an ammonium stimulus.
Identifier: GO:0060359
Synonyms: response to ammonia
Parent terms: is a response to nitrogen compound
Child terms with annotated genes: cellular response to ammonium ion (8)
